PD181761
Homo sapiens, Probes & Drugs

Targets (4):
- CA2 (carbonic anhydrase 2): biochemical pActivity 7.03
- CA1 (carbonic anhydrase 1): biochemical pActivity 5.18
- CA9 (carbonic anhydrase 9): biochemical pActivity 8.14
- CA12 (carbonic anhydrase 12): biochemical pActivity 8.2
